GO term: Atg8-family ligase activity
Species: Saccharomyces cerevisiae S288C
Database: Gene Ontology annotations
Description: Catalysis of the covalent attachment of the ubiquitin-like protein Atg8 family modifier to phosphatidylethanolamine or phosphatidylserine on a membrane.
Identifier: GO:0019776
Synonyms: APG8 ligase activity; Atg8-like ligase activity
Parent terms: is a ubiquitin-like protein ligase activity
Aspect: molecular function
Evidence codes: IBA biological aspect of ancestor; IDA direct assay; IMP mutant phenotype

Genes annotated directly (4):
- ATG12 (Atg12p): contributes to, IDA (has input phosphatidylethanolamine) PMID:17986448; IBA
- ATG3 (Atg3p): enables, IMP PMID:11100732
- ATG5 (Atg5p): contributes to, IDA (has input phosphatidylethanolamine) PMID:17986448; IBA
- ATG16 (Atg16p): contributes to, IMP PMID:17192262

Complexes and other annotated entities (1):
- ATG12-ATG5 complex: enables, IDA PMID:17986448
